Organism: Homo sapiens
Source: KEA3, prePPI library
Content: binding partners predicted by PrePPI

Interacting proteins (664):
PIK3CA, TAB2, NFKB1, RNF8, ARHGEF6, TANK, SRC, DLG1, SH2D3C, MIB1, CDK16, WEE1, SGK2, DVL3, CDK14, ARRB2, LATS2, RAD51, PARD3, PLEKHA1, MAPK8, PRDX1, TRAF2, BTK, RPS6KA3,
MAP3K5, NEK10, CLK2, CDK4, RASA1, RBBP4, ZDHHC17, ATG5, CCDC88A, TRAF6, GIT2, PRKAR1B, TRIO, YWHAH, CDK17, PPARGC1A, IRAK4, CSNK1D, FNBP1L, RPS3, HOMER1, SFPQ, HSP90AB1, PTK2, CDK5,
HMGB1, SETDB1, FGF12, TAOK1, CCNA2, NEDD4L, TSC2, CAMK2G, MAP4K4, UBE2V2, SOCS5, SUMO2, MAP2K2, SPRED3, DYRK1A, CCNE2, SH3BP5, IL6ST, PKIG, UBR5, TERF2, TAOK3, MAP3K21, VRK3, COPS5,
ITSN1, PSMC6, PKN2, TGFBR1, SRSF1, ABRAXAS1, JAK1, RTN4, PSMD1, MDFIC, NIPBL, MAP2K7, ANKMY2, CSNK1E, CCNF, ROR1, PRKX, ZNF440, STK17B, SUPT16H, CCND3, PKIB, VAPA, BUB1B, AKT1,
ITGB1, CCNY, DUSP10, BIRC7, CLK4, UHMK1, EPHA10, TASOR2, TGFBR2, DLG3, BRAP, RIOK3, DYRK1B, ZNF675, RB1CC1, BRCA1, YWHAE, TSSK6, FER, MAP3K20, CUL5, FNBP1, RPS6KA1, ARRB1, MAPK10,
AGAP7P, PRKG1, MAD2L1, PPM1A, HECTD1, STK11, TRAF5, TRIB1, BUB1, SIK3, MAPK8IP2, CCNB1, DOCK2, ERN1, GRK2, YWHAZ, CSNK2A1, CSNK1G2, NIM1K, DAPK1, CUL3, FEM1C, RIPK3, SQSTM1, LIMK1,
MAST3, DENND1B, DGKH, MAP4K2, CCNE1, HSPA5, ZDHHC13, PKMYT1, CCNT1, ADAM17, G3BP2, ROR2, RIPK1, PRKD1, MAP3K14, ARAF, NTRK1, CAND1, WNK2, PRKAB1, HCK, INSR, MAPK15, CIT, PHIP,
RPS6KA5, CXCR4, CDK5R1, UBE2N, PHKG2, NFKBID, DAXX, CSNK1G1, PRKAR2B, CD81, MAP3K8, GNAI2, MAP4K1, CSK, MAPK8IP1, CDK9, CAMK2A, RPS6KC1, BMP2K, GSK3B, PRKY, MYO3B, ROCK2, ROCK1, SPRED1,
CDRT15, EIF4G2, MAP4K3, FOXO1, NEK6, RB1, GAK, CRK, PRKCB, SIK1, STK25, CDC27, RICTOR, MAP3K12, PPP2CA, MSN, JAK2, LRRK2, VRK2, ATM, GRB2, NLK, MARK1, MAP2K1, MAPK11,
VRK1, MKNK2, ABL2, SMC5, TTK, WDR11, ERCC6, PPP1R2, CCNI, SYK, ANKRD17, ITGB3, NEK3, MEN1, IRAK2, CDK5R2, NPM1, IBTK, MAP3K1, MINK1, DDR2, RPS6KA6, CCNK, PSMD10, ITGA4,
SUMO1, SMC3, SNX6, CSNK2A3, EIF2S1, RYK, SFN, MYLK2, ACVR2A, GNAI3, ERN2, RAD21, PRKAA2, FGFR1, KALRN, AURKB, NEK9, CDKL1, MAPKAPK5, MECOM, PSEN1, SOX2, RBL1, SMAD4, MASTL,
UBQLN1, PPFIA4, PKN3, BARD1, RAD23B, STK35, NUAK1, FYN, HACE1, GTF2H1, STK32C, PRKACG, TNK2, HIPK1, HSPA4, RNF168, HSP90AA1, FGD4, PSMA3, PRKD2, CDK11B, STK4, PLK4, TRIB2, KIT,
RHOA, CDK15, MTOR, SRPK1, STK38L, MAP2K6, PRP4K, MYLK, TTBK2, MADD, PRKCD, PRKAR2A, MUL1, USP1, PDGFRB, SOCS1, TEC, GRK5, NDFIP2, SPRED2, KSR2, HNRNPK, RNF139, PDCD4, ECT2,
BTRC, ABL1, MAP3K13, CAMKK2, PIK3R3, BRAF, FRS2, TRAF4, MIA3, TFG, MNAT1, ADNP, NEDD4, JUN, MAPK3, CNKSR3, ANAPC4, CDK7, PAK4, NCOR1, THBS1, PAK1, STK17A, FN1, IRAK3,
AGAP1, HSPD1, CHEK1, ASAP1, PRKAR1A, PRKCQ, PKIA, CDC42BPG, UACA, KRAS, HACD3, ERBB2, PPM1B, TP73, LATS1, PRKCZ, BIRC2, TAOK2, MAPRE1, PIAS1, SMAD3, ABI2, CREB1, SLC25A24, WNT5A,
TDRD3, SMAD1, RAD50, MIER1, OXSR1, MAPKAPK3, NEK4, CHUK, DBNL, BCOR, SNRK, FRK, DCLK2, AKT2, HDAC3, IRS2, YWHAB, SH3RF1, STK38, IKBKB, AKTIP, IKBKE, PEAK1, SORBS3, RBPMS,
CCNG1, DHX9, PHLDA3, EIF2AK3, CAB39, BRSK1, PKN1, PRKCE, PTK2B, CKS1B, TBCK, BRSK2, FEM1A, EPHA4, WNK3, CAMK1D, HNRNPA2B1, PIM1, CALU, CDK18, SMURF1, SHC1, PRKCI, ITCH, MATK,
RAF1, IRAK1, CASK, GSK3A, APP, CTR9, PCBP2, ANKIB1, BMPR1B, ATR, CSNK1A1L, HDAC2, BMPR2, ANKRD50, VAV2, FLT1, BRCC3, TNIK, SGK3, ELAVL1, EIF2AK2, PRKCH, ANKRD13C, YWHAQ, DAPK3,
SERINC1, MARK3, MAP2K3, EFCAB7, PPP2R1A, CDKL2, EIF2AK1, CDK11A, UBR2, TBK1, DCLK1, RFC1, STK3, CUL1, BMX, LMTK1, PRKAA1, RPS6KA2, MAPK14, PLK1, FEM1B, ILK, TNFRSF11A, KIF5B, STK32B,
CD1D, APC, CAMK2D, JAK3, AKT3, MAST2, IGF1R, MAP2K4, PDCD10, HCLS1, PIK3R4, MARK2, CTCF, SLK, MAPK9, BMP2, TP53, MAST4, UBE3A, KIN, EP300, LYN, SRPK2, HIPK2, VAV3,
CUL4B, SOS1, CRKL, KRIT1, PRKACB, CLK1, PTEN, PARP1, AIDA, MAPK6, BCR, MAPK1, CDC42BPA, NEK1, TEK, MAP3K7, BMPR1A, MAP2K5, CDKN2A, WWP1, IRS1, MAPK8IP3, STK26, MAP3K9, CDK2,
CDK10, SIK2, PAK2, CSNK1A1, MAP3K3, ITGB2, MAP3K10, TSSK3, YES1, MDM2, DAPK2, NRBP1, MARK4, SIRT1, PRKCA, CDK1, TLK1, NFKBIA, SH2D3A, WNK1, EZR, ANKRD28, GRK6, RPS6KA4, SOCS3,
MAP3K2, XIAP, CTNNB1, ABI1, PHKG1, COPB1, EEF1E1, CAMKK1, TNFRSF19, PIK3CB, BMI1, PLK2, DUSP9, RCN1, PRKCG, PSMD4, ACAP2, AURKA, CCND2, RAPGEF2, ULK2, PBK, PTPN11, MIB2, PDGFRA,
HGS, STAT1, PAN3, EIF2AK4, CCNT2, MKNK1, RIPK2, PRKD3, MBIP, MAP3K11, PIN1, LIMK2, NEK7, MDFI, HIPK3, AR, NCK1, CSNK1G3, PALS1, CDK8, ULK4, PDPK2P, PXK, PRKACA, CLK3,
MELK, GRK4, MAPKAPK2, EGFR, MAST1, AP2B1, SCYL2, YWHAG, CILK1, TLK2, CDK6, NBN, CDK13, NCK2, DOCK7, CAMK1, DVL2, TRIM28, ZEB2, NONO, PPP1R12A, NEK11, STK24, RPS6KB2, TOR1AIP1,
TSSK1B, REPS1, CDK12, GABPB1, MAP3K6, RET, CCNYL1, PRKG2, MAP3K4, OSTF1, GNA13, CDC42BPB, CUL4A, GNAQ, ADRB2, NRK, PDPK1, KSR1, HRAS, HDAC1, RBL2, PAK3, SOCS4, STAT3, GNB1,
MAPK7, NDUFS4, CCND1, TRIB3, RPS6KB1, CSNK2A2, STRADB, ITK, ACVR1, MRE11, TERF1, EDN1, BECN1, ACVR1B

Kinase: MAP4K5 (mitogen-activated protein kinase kinase kinase kinase 5)
